# ubiquitin-protein transferase activity

Organism: Saccharomyces cerevisiae S288C
Source: Gene Ontology annotations
Aspect: molecular function
Evidence codes: IBA biological aspect of ancestor; IDA direct assay; IEA electronic annotation; IGI genetic interaction; IMP mutant phenotype; ISA sequence alignment; ISS sequence or structural similarity; NAS non-traceable author statement

Catalysis of the transfer of ubiquitin from one protein to another via the reaction X-Ub + Y = Y-Ub + X, where both X-Ub and Y-Ub are covalent linkages.

Genes annotated directly (58):
- UBC8 (E2 ubiquitin-conjugating protein UBC8): enables, IDA PMID:1869573
- UFO1 (SCF ubiquitin ligase complex subunit UFO1): contributes to, ISA PMID:10582239; ISA PMID:9635407
- HRT1 (SCF ubiquitin ligase complex subunit HRT1): contributes to, IDA PMID:10385629
- ASR1 (ubiquitin-protein ligase ASR1): enables, IDA PMID:19064926
- MMS2 (E2 ubiquitin-conjugating protein MMS2): contributes to, IDA PMID:10089880
- PRP19 (E3 ubiquitin-protein ligase PRP19): enables, IDA PMID:12627222; IMP PMID:12627222; IEA; IBA
- UBC11 (putative E2 ubiquitin-protein ligase UBC11): enables, ISS PMID:9675819
- UBR2 (putative ubiquitin-protein ligase UBR2): enables, IDA (has input RPN4) PMID:15504724; IMP (has input RPN4) PMID:15504724
- TOM1 (E3 ubiquitin-protein ligase TOM1): enables, IDA PMID:19578373; IEA
- ASI3 (putative ubiquitin-protein ligase ASI3): enables, IGI with SSY1 PMID:11454748
- RAD16 (DNA repair protein RAD16): contributes to, IDA (part of cellular response to UV; has input RAD4) PMID:16675952
- RKR1 (ubiquitin-protein ligase RKR1): enables, IDA PMID:17283062
- DMA2 (ubiquitin-conjugating protein DMA2): enables, IDA PMID:18202552; IMP PMID:18202552; IEA
- SAN1 (ubiquitin-protein ligase SAN1): enables, IDA PMID:15078868; IDA PMID:15797381; IDA PMID:21211726
- UBC6 (E2 ubiquitin-conjugating protein UBC6): enables, IMP (has input STE6) PMID:18191224; IDA PMID:8396728; IMP PMID:8396728
- CDC53 (cullin CDC53): contributes to, IDA PMID:10385629; IDA PMID:9346239
- CDC4 (SCF ubiquitin ligase complex subunit CDC4): contributes to, IDA PMID:9346239
- PSH1 (ubiquitin-protein ligase PSH1): enables, IDA PMID:21070970; IDA PMID:21070971
- RAD7 (UV-damaged DNA-binding protein RAD7): contributes to, IDA (part of cellular response to UV; has input RAD4) PMID:16675952
- SKP1 (SCF ubiquitin ligase subunit SKP1): contributes to, IDA PMID:9346239
- NSE1 (Smc5-Smc6 complex subunit NSE1): enables, IBA
- UCC1 (Ucc1p): contributes to, ISA PMID:10582239; ISA PMID:9635407
- RSP5 (NEDD4 family E3 ubiquitin-protein ligase): enables, IDA (has input STE4) PMID:21685393; IMP (has input STE4) PMID:21685393; IDA (has input BSD2) PMID:23443663; IDA (has input SIZ1) PMID:23443663; 7 more
- UBC5 (E2 ubiquitin-conjugating protein UBC5): enables, IDA PMID:2154373; IEA
- SSM4 (E3 ubiquitin-protein ligase SSM4): enables, IDA PMID:11641273
- UBR1 (E3 ubiquitin-protein ligase UBR1): enables, IMP PMID:10581257
- ELA1 (elongin A): contributes to, IMP PMID:17296727
- UBC7 (E2 ubiquitin-conjugating protein UBC7): enables, IDA PMID:9172777; IEA; ISS PMID:1327148
- HRD1 (E3 ubiquitin-protein ligase HRD1): enables, IDA PMID:11139575; IDA PMID:11146622; IGI with UBC1 PMID:11146622; IGI with UBC7 PMID:11146622; 1 more
- SAF1 (SCF ubiquitin ligase complex subunit SAF1): contributes to, IMP PMID:17517885
- MDM30 (SCF ubiquitin ligase complex subunit MDM30): contributes to, IMP PMID:18353967
- IRC20 (E3 ubiquitin-protein ligase IRC20): enables, IDA PMID:24155900; IMP PMID:24155900
- DIA2 (DNA-binding SCF ubiquitin ligase subunit DIA2): contributes to, IDA PMID:19910927
- PEX4 (E2 ubiquitin-protein ligase peroxin 4): enables, IDA (has input PEX5) PMID:17452527; IMP PMID:17550898; IDA PMID:22085930
- UBC4 (E2 ubiquitin-conjugating protein UBC4): enables, IMP PMID:17550898; IDA PMID:2154373; IEA
- ELC1 (elongin C): contributes to, IDA (part of cellular response to UV; has input RAD4) PMID:16675952
- UBC1 (E2 ubiquitin-conjugating protein UBC1): enables, IDA PMID:2265617; IEA; ISS PMID:2265617
- SLX8 (SUMO-targeted ubiquitin ligase complex subunit SLX8): contributes to, IDA PMID:17728242; IDA (has input RAD57) PMID:18032921; IDA (has input RAD52) PMID:18032921; IDA (has input KAR9) PMID:26906737 | enables, IDA (has input RAD52) PMID:17848550
- CWC24 (U2-type spliceosomal complex subunit CWC24): enables, IBA
- MOT2 (CCR4-NOT core ubiquitin-protein ligase subunit MOT2): enables, IEA; IBA
- SNT2 (DNA-binding E3 ubiquitin-protein ligase SNT2): enables, IBA
- RTT101 (cullin RTT101): enables, IDA PMID:12676951
- UBC13 (E2 ubiquitin-conjugating protein UBC13): contributes to, IDA PMID:10089880
- DAS1 (SCF ubiquitin ligase complex subunit DAS1): contributes to, ISA PMID:10582239; ISA PMID:9635407
- HUL4 (putative E3 ubiquitin-protein ligase HUL4): enables, IEA; ISS PMID:9858558
- RAD6 (E2 ubiquitin-conjugating protein RAD6): enables, IDA PMID:3306404; IDA PMID:9287349
- SLX5 (SUMO-targeted ubiquitin ligase complex subunit SLX5): contributes to, IDA PMID:17728242; IDA PMID:17848550; IDA (has input RAD57) PMID:18032921; IDA (has input RAD52) PMID:18032921; 1 more
- FYV10 (glucose-induced degradation complex subunit FYV10): contributes to, IBA | enables, IEA
- RMD5 (ubiquitin-protein ligase RMD5): contributes to, IBA | enables, IEA
- ASI1 (putative ubiquitin-protein ligase ASI1): enables, IGI with SSY1 PMID:11454748; IMP PMID:25236469
- CDC34 (SCF E2 ubiquitin-protein ligase catalytic subunit CDC34): contributes to, IDA PMID:9346239 | enables, IDA PMID:2842867; IMP PMID:2842867
- GRR1 (SCF ubiquitin ligase complex subunit GRR1): contributes to, IDA PMID:10213692 | enables, IDA PMID:10213692
- HRT3 (SCF ubiquitin ligase complex subunit HRT3): contributes to, ISA PMID:10582239; ISA PMID:9635407
- TUL1 (ubiquitin-protein ligase TUL1): enables, IMP PMID:11788821
- CUL3 (cullin CUL3): contributes to, IDA (part of cellular response to UV; has input RAD4) PMID:16675952 | enables, IDA PMID:12676951
- HRD3 (ubiquitin ligase complex subunit HRD3): contributes to, IDA PMID:11390656
- DMA1 (ubiquitin-conjugating protein DMA1): enables, IDA PMID:18202552; IMP PMID:18202552; IEA
- PIB1 (phosphatidylinositol-3-phosphate-binding ubiquitin-protein ligase): enables, IDA PMID:11526110

Genes annotated directly: enables, IEA (6):
HEL1, ITT1, UFD4, HUL5, UFD2, BRE1

Complexes and other annotated entities (13):
- Asi ubiquitin ligase complex: enables, NAS PMID:25236469
- CUE1-UBC7 ubiquitin-conjugating enzyme complex: enables, IDA PMID:23665230
- CUL3-HRT1-ELC1-ELA1 ubiquitin ligase complex: enables, NAS PMID:17296727
- Doa10 E3 ubiquitin ligase complex: enables, IDA PMID:16179953
- Global genome repair CUL3-RAD7-RAD16-ELC1 ubiquitin ligase complex: enables, IDA PMID:16675952
- HRD1 E3 ubiquitin ligase complex: enables, NAS PMID:16873066
- MMS2-UBC13 ubiquitin ligase complex: enables, IDA (part of nonfunctional rRNA decay; occurs in cytoplasm) PMID:36113412
- MUB1-RAD6-UBR2 ubiquitin ligase complex: enables, IDA PMID:18070918
- PEX2-PEX10-PEX12 ubiquitin ligase complex: enables, IDA PMID:22471590
- RAD6-RAD18 ubiquitin ligase complex: enables, IDA PMID:9287349
- RAD6-UBR2 ubiquitin ligase complex: enables, NAS PMID:15504724
- Slx5-Slx8 SUMO-targeted ubiquitin ligase (STUbL) complex: enables, IDA PMID:18032921
- UBR1-RAD6 ubiquitin ligase complex: enables, IDA PMID:19164530

Further genes annotated to more specific terms (32):
MAG2, PEX10, DOC1, CDC16, APC9, BSC5, BUL2, RAD5, APC5, CDC23, CDC27, BUL1, APC11, APC1, FAP1, LEE1, APC4, PEX2, IPA1, SSL1, CDC26, SWM1, HEL2, YBR062C, RAD18,
MPE1, ETP1, ATS1, APC2, ULS1, PEX12, PEP5

Identifier: GO:0004842
Parent terms: is a ubiquitin-like protein transferase activity
Child terms with annotated genes: ubiquitin protein ligase activity (69); ubiquitin conjugating enzyme activity (11)
